# JUND (JunD proto-oncogene, AP-1 transcription factor subunit)

Organism: Homo sapiens
Source: ChEA3 tissue library, colon
Content: genes co-expressed with the factor in samples of this tissue

Co-expressed genes (300):
IER2, JUNB, JUN, FOSB, DUSP1, PPP1R15A, FOS, NR4A1, CSRNP1, EGR1, PER1, KLF6, KLF4, CH507-42P11.8, RHOB, C11orf96, ATF3, OTUD1, SLC25A25, MIDN, DUSP8, KLF2, PLK3, ZFP36, HSPA1A,
DNAJB1, SOCS3, TSPYL2, TSC22D3, ZFP36L2, CD69, NFKBIA, NFKBIZ, PLEKHG2, H1-10, YPEL5, UBC, DUSP2, SIK1, DLL1, RGCC, CITED2, TMEM259, MAN2C1, NPIPB3, REXO1, MYLIP, ZC3H12A, FBRS, TNFAIP3,
ZNF703, IER5, CLDN5, LTBP4, BTG1, RHOT2, AKAP17A, TAMALIN, DNAJA4, RELB, RP11-231C14.4, PIM1, THBD, IQCN, NR1H2, GAS6, MAPK8IP3, BTG2, PHF1, PIM3, PTGDS, HSPA1B, FAM193B, APOLD1, CLASRP,
SNRNP70, MIB2, SOCS1, NOP53, D2HGDH, RGS1, GARIN4, SRSF5, ADRA2B, NPIPB5, TCIM, RALGDS, YJU2B, MCL1, GADD45B, TLE1, FBXL14, HIP1R, CLK1, NXF1, GAK, KDM2A, TUBGCP6, SRSF7, PER2,
SLC38A10, RPL31P47, PNKP, HSPA6, CLDN3, ACAP3, HERPUD1, ENGASE, HDAC10, SELENOO, STK11, EML3, JDP2, ARHGEF10L, NRARP, RRAD, SOD3, CRACR2B, BAG3, CCDC88B, FCSK, RP11-779O18.2, MAMDC4, CEBPD, MAP3K11,
KIFC2, TAF1C, ELF3, RP11-475C16.1, AQP1, PCED1A, PPP1R2C, BICRA, CXCL2, CDK11A, SLC66A2, CFD, GOLGA8A, AMN, RUSF1, QTRT1, MTMR9LP, ID4, DEPP1, H6PD, TRPM4, GSDMD, ZMIZ2, NCOA7, ARID5A,
EGR3, TSC2, VPS28, DDIT3, CCNL2, ALKBH7, ABR, IRF3, CFAP410, SGSM2, SFRP2, AEBP1, FHIP2B, PNRC1, PLA2G6, TLE2, SDF4, MKNK2, CROCC, FASTK, AC234582.2, KMT2B, SPPL2B, BCL3, BRD2,
CEBPA, ADM, EGFL8, ARRDC1, DDX39A, CC2D1A, TRAF4, TTLL3, HEXIM1, VPS51, PLVAP, TAFAZZIN, SPATA2, MYADM, TPCN1, FLOT1, RXRB, TULP2, NOXA1, FBRSL1, GTPBP6, STING1, HSF4, HEXD, PFKL,
SIN3B, NEIL1, NISCH, MICAL1, HSPH1, NBL1, IFITM5, EEIG1, CDC42EP4, CBX4, TSPOAP1, PRR14, NPIPA1, RP11-326C3.4, DPPA5P4, C2CD4B, ZNF513, GGA1, DGKQ, NFKB2, MAP3K6, KLF11, TBC1D17, MT-ND1, LLGL2,
ZFP36L1, PILRB, RASD1, MINK1, EXOC3L4, TYK2, LZTR1, TNK2, KLF9, ATP2A3, PTGER4, CIC, COL14A1, HACL2, VAMP2, MCF2L, CCDC9, NPDC1, CYYR1, COL9A2, PPP1R12C, TNFRSF14, FBLN1, KDM6B, ALDH16A1,
PPP1R15B, FBXW5, CPT1B, MLLT6, LENG8, CDC42EP5, ITPKC, JMJD7-PLA2G4B, GGT7, NOTCH1, MAP1LC3B, LMF2, SAFB2, MXD4, SLC25A28, SPRY1, NLRC5, CDK11B, ARHGAP27, ESRRA, PELI1, POFUT2, MIGA2, ATP13A1, ADAMTS1,
NFIL3, CXCL12, WNK2, ANAPC2, GIGYF1, RFX1, MAFK, LIMK2, ZFAND5, DNAH1, TNS2, GMPPB, MYO9B, MATN2, TNRC18, ULK1, IDUA, MLXIP, PNPLA2, PPP1R37, MICALL2, SRF, FZR1, GABBR1, IRF8
